positive regulation of growth
Homo sapiens, Harmonizome dataset GO Biological Process Annotations 2023

Any process that activates or increases the rate or extent of growth, the increase in size or mass of all or part of an organism. (Gene Ontology, GO_0045927)

Link: http://amigo.geneontology.org/amigo/term/GO_0045927
Set type: biological process
Association: gene-biological process associations from curated gene annotations
Measurement: association by literature curation

Genes (82):
- ADAM10 (ADAM metallopeptidase domain 10)
- ADAM17 (ADAM metallopeptidase domain 17)
- AGR2 (anterior gradient 2, protein disulphide isomerase family member)
- AKAP6 (A-kinase anchoring protein 6)
- AKT1 (AKT serine/threonine kinase 1)
- ARMC12 (armadillo repeat containing 12)
- BCL2 (BCL2 apoptosis regulator)
- BRAT1 (BRCA1 associated ATM activator 1)
- CDC42 (cell division cycle 42)
- CDKN2AIP (CDKN2A interacting protein)
- CEP43 (centrosomal protein 43)
- CIB1 (calcium and integrin binding 1)
- CSH1 (chorionic somatomammotropin hormone 1)
- CSH2 (chorionic somatomammotropin hormone 2)
- CSHL1 (chorionic somatomammotropin hormone like 1)
- CSNK2A1 (casein kinase 2 alpha 1)
- CSNK2A3 (casein kinase 2 alpha 3)
- CXCL16 (C-X-C motif chemokine ligand 16)
- DDX3X (DEAD-box helicase 3 X-linked)
- DDX49 (DEAD-box helicase 49)
- DERL2 (derlin 2)
- DNPH1 (2'-deoxynucleoside 5'-phosphate N-hydrolase 1)
- EGFR (epidermal growth factor receptor)
- EIF4G1 (eukaryotic translation initiation factor 4 gamma 1)
- EIF4G2 (eukaryotic translation initiation factor 4 gamma 2)
- ERBB2 (erb-b2 receptor tyrosine kinase 2)
- EXOSC2 (exosome component 2)
- EXOSC4 (exosome component 4)
- EXOSC9 (exosome component 9)
- FXN (frataxin)
- GH1 (growth hormone 1)
- GH2 (growth hormone 2)
- H3-3A (H3.3 histone A)
- H3-5 (H3.5 histone)
- HDGFL2 (HDGF like 2)
- HEMK2 (HemK methyltransferase 2, ETF1 glutamine and histone H4 lysine)
- HPN (hepsin)
- HYAL1 (hyaluronidase 1)
- IL2 (interleukin 2)
- INO80 (INO80 complex ATPase subunit)
- INS (insulin)
- INSR (insulin receptor)
- KLHL22 (kelch like family member 22)
- LEP (leptin)
- LGI1 (leucine rich glioma inactivated 1)
- MAPKAP1 (MAPK associated protein 1)
- MFSD2A (MFSD2 lysolipid transporter A, lysophospholipid)
- MLST8 (MTOR associated protein MLST8)
- MMP14 (matrix metallopeptidase 14)
- MTOR (mechanistic target of rapamycin kinase)
- MTPN (myotrophin)
- NCBP1 (nuclear cap binding protein subunit 1)
- PABIR1 (PP2A Aalpha (PPP2R1A) and B55A (PPP2R2A) interacting phosphatase regulator 1)
- PLCB1 (phospholipase C beta 1)
- PPM1F (protein phosphatase, Mg2+/Mn2+ dependent 1F)
- PRR5 (proline rich 5)
- PRSS2 (serine protease 2)
- PSMD10 (proteasome 26S subunit, non-ATPase 10)
- RFTN1 (raftlin, lipid raft linker 1)
- RICTOR (RPTOR independent companion of MTOR complex 2)
- RPS6KA1 (ribosomal protein S6 kinase A1)
- RPS6KA3 (ribosomal protein S6 kinase A3)
- RPTOR (regulatory associated protein of MTOR complex 1)
- S100A8 (S100 calcium binding protein A8)
- S100A9 (S100 calcium binding protein A9)
- SDCBP (syndecan binding protein)
- SFRP1 (secreted frizzled related protein 1)
- SFRP2 (secreted frizzled related protein 2)
- SLC25A33 (solute carrier family 25 member 33)
- SLC44A4 (solute carrier family 44 member 4)
- SPHK1 (sphingosine kinase 1)
- SUPV3L1 (Suv3 like RNA helicase)
- TAF9B (TATA-box binding protein associated factor 9b)
- TEAD1 (TEA domain transcription factor 1)
- TGFB2 (transforming growth factor beta 2)
- TGFBR1 (transforming growth factor beta receptor 1)
- TRIM32 (tripartite motif containing 32)
- USP47 (ubiquitin specific peptidase 47)
- WFS1 (wolframin ER transmembrane glycoprotein)
- YAP1 (Yes1 associated transcriptional regulator)
- ZNF639 (zinc finger protein 639)
- ZPR1 (ZPR1 zinc finger)
